# ribonucleotide excision repair

Organism: Homo sapiens
Source: Gene Ontology annotations
Aspect: biological process
Evidence codes: IBA biological aspect of ancestor

The pathway by which a ribonucleotide is removed from DNA and replaced by a deoxyribonucleotide. The ribonucleotide is incised by RNase H2, and further excised by an endonuclease. The resulting 1 nt gap is then repaired by DNA polymerase and DNA ligase.

Genes annotated directly (1):
- RNASEH2A (ribonuclease H2 subunit A): involved in, IBA

Identifier: GO:1990516
Parent terms: is a mismatch repair involved in maintenance of fidelity involved in DNA-dependent DNA replication
